Organism: Aspergillus nidulans FGSC A4
Source: Gene Ontology annotations
Aspect: cellular component
Evidence codes: IBA biological aspect of ancestor; IEA electronic annotation

Genes annotated directly (3):
- ANIA_06090: part of, IBA; IEA
- ANIA_04993 (peptide alpha-N-acetyltransferase MAK3): part of, IBA; IEA
- ANIA_03792 (LSM domain-containing protein): part of, IEA

GO term: NatC complex
A conserved complex that catalyzes the transfer of an acetyl group to the N-terminal residue of a protein acceptor molecule that has a Met-Ile, Met-Leu, Met-Trp, or Met-Phe N-terminus. In Saccharomyces the complex includes Mak3p, Mak10p, and Mak31p.
Identifier: GO:0031417
Synonyms: N-terminal acetyltransferase C complex
Parent terms: is a N-terminal protein acetyltransferase complex
